Organism: Homo sapiens
Source: miEAA, miRPathDB Reactome mature

microRNAs (7):
hsa-miR-29a-3p, hsa-miR-152-3p, hsa-miR-335-5p, hsa-miR-590-5p, hsa-miR-422a, hsa-miR-148a-3p, hsa-miR-29b-3p

microRNA set: Elastic fibre formation
